# tubulin binding

Organism: Caenorhabditis elegans
Source: Gene Ontology annotations
Aspect: molecular function
Evidence codes: IBA biological aspect of ancestor; IEA electronic annotation; IPI physical interaction

Binding to monomeric or multimeric forms of tubulin, including microtubules.

Genes annotated directly (4):
- gtap-1 (Dynein heavy chain 7, axonemal): enables, IPI with tbg-1 PMID:37313686
- gtap-2 (Gamma-Tubulin Associating Protein): enables, IPI with tbg-1 PMID:37313686
- ift-81 (Intraflagellar transport protein 81 homolog): enables, IEA; IBA
- tppp-1 (Tubulin polymerization-promoting protein homolog): enables, IEA; IBA

Genes annotated directly: enables, IEA (4):
F54A3.2, ptl-1, T08D2.8, zyg-9

Genes annotated directly: enables, IBA (7):
- ccpp-1 (Cytosolic carboxypeptidase 1)
- ttll-5 (Tubulin polyglutamylase ttll-5)
- ttll-4 (Tubulin polyglutamylase ttll-4)
- ttll-9 (putative tubulin polyglutamylase ttll-9)
- tbca-1 (Tubulin-specific chaperone A)
- ttll-11 (Tubulin polyglutamylase ttll-11)
- ccpp-6 (Cytosolic carboxypeptidase 6)

Further genes annotated to more specific terms (86):
C36B1.14, rmd-1, apr-1, M116.5, blos-2, zyg-8, vab-10, ptrn-1, klp-13, knl-1, cls-1, klp-19, Y73B6BL.289, elp-1, klp-11, rmd-3, drp-1, tbce-1, klp-4, figl-1, sup-35, F33H2.6, unc-104, dnc-1, maph-1.3,
rmd-6, ndc-80, kri-1, mtcl-1, Y55F3C.17, nud-2, ska-1, dyf-11, zyg-12, klp-12, D2096.11, rhgf-1, T19C3.4, cls-3, grdn-1, ddl-2, maco-1, ift-74, unc-116, ccep-97, mei-1, ebp-2, spas-1, tbcb-1, maph-9,
maph-1.2, gasr-8, bmk-1, H03A11.2, maph-1.1, che-12, klp-15, spd-1, lgg-2, ani-1, coel-1, osm-3, rmd-2, tbcd-1, him-10, gip-1, zen-4, C16C8.18, ebp-1, klp-6, efhc-1, T08G11.3, klp-20, klp-17, dyn-1,
K09E2.2, ebp-3, klp-3, H13N06.7, eat-3, vab-8, klp-7, klp-18, spc-1, cls-2, clip-1

Identifier: GO:0015631
Parent terms: is a cytoskeletal protein binding
Child terms with annotated genes: microtubule binding (82); alpha-tubulin binding (6); gamma-tubulin binding (3); beta-tubulin binding (4)
